Organism: Drosophila melanogaster
Source: FlyEnrichr library GO Molecular Function 2018
Set type: genes annotated to a Gene Ontology molecular function

Genes (39):
BBS4 cana CG10839 CG14535 CG32318 cid ck cmet cos Dhc64C jar Kap3 Khc Khc-73 Kif19A Kif3C Klc Klp10A Klp31E Klp3A Klp54D Klp59C Klp59D Klp61F Klp64D
Klp67A Klp68D Klp98A milt Mlc1 Myo28B1 ncd neb nod ODA-Dnal1 pav sub unc-104 zip

Gene list: motor activity (GO:0003774)
